Organism: Homo sapiens
Source: miEAA, NPInter mature

microRNAs (5):
hsa-miR-134-5p, hsa-miR-135b-5p, hsa-miR-136-3p, hsa-miR-3118, hsa-miR-346

microRNA set: PRMT5
